abnormal optic vesicle formation
Mus musculus (genes given as human orthologs), Harmonizome dataset MPO Gene-Phenotype Associations

anomalous formation of the hollow outgrowth from the lateral aspects of the embryonic forebrain from which the retina and optic nerve develop (Mammalian Phenotype Ontology, MP_0003425)

Link: http://www.informatics.jax.org/searches/Phat.cgi?id=MP:0003425
Set type: phenotype
Association: gene-phenotype associations from phenotyping studies of knockout mice
Measurement: association by various assays depending on phenotype

Genes (26):
HESX1, DISP1, TCOF1, FOLR1, RDH10, SIX3, RAX, RERE, MSX2, DKK1, LHX2, HHEX, SHH, MAB21L2, ELP1, HHAT, GLI3, SMO, CSNK2A1, ZIC5, OTX2, MYCN, PAX6, NCSTN, ATOH7,
COL2A1
